Disease: neuroocular syndrome 1
Species: Homo sapiens
Database: GenCC gene-disease validity submissions
Identifier: MONDO:0971007

Genes (1):
- PRR12 (proline rich 12): strong (autosomal dominant, PanelApp Australia) PMID:29556724 PMID:33314030; strong (autosomal dominant, G2P) PMID:26163108 PMID:29556724; supportive (autosomal dominant, Orphanet) PMID:33824499
